Spondylolisthesis
Homo sapiens, Harmonizome dataset DisGeNET Gene-Disease Associations

A bone structure disease that has_material_basis_in displacement located_in set of vertebrae. (Human Disease Ontology, DOID_6682)

Link: https://www.disgenet.org/browser/0/1/0/C0038016
Set type: disease
Association: gene-disease associations curated from genetic association studies
Measurement: genetic association by data aggregation from genome-wide association and other genetic association studies

Genes (24):
ACCS, ACSS2, AGA, AMH, BMP2, CTSK, DCT, FBN1, FTH1, GDF5, IDUA, LIF, MAN2B1, MMP3, PABPN1, PLA2G15, RANBP2, ROM1, RUNX2, SMAD3, SMS, TGFBR2, TRPC3, ZNF469
